Organism: Gallus gallus
Source: Gene Ontology annotations
Aspect: biological process
Evidence codes: IBA biological aspect of ancestor

Genes annotated directly: involved in, IBA (4):
CASK, HCRT, MCTP1, MCTP2

Further genes annotated to more specific terms (30):
- A0A8V1AB59
- CACNB4 (calcium voltage-gated channel auxiliary subunit beta 4)
- CSPG5 (chondroitin sulfate proteoglycan 5)
- DTNBP1 (dystrobrevin binding protein 1)
- DVL1 (dishevelled segment polarity protein 1)
- FBXL20 (F-box and leucine rich repeat protein 20)
- FBXO45 (F-box protein 45)
- GPR158 (G protein-coupled receptor 158)
- LRRK2 (leucine rich repeat kinase 2)
- PARK2 (parkin RBR E3 ubiquitin protein ligase)
- PNKD (paroxysmal nonkinesigenic dyskinesia)
- PREPL (prolyl endopeptidase-like)
- PRKCB (protein kinase C beta)
- RAB3A (RAB3A, member RAS oncogene family)
- RAP1B (RAP1B, member of RAS oncogene family)
- RIMS1 (regulating synaptic membrane exocytosis 1)
- RIMS2 (regulating synaptic membrane exocytosis 2)
- RIMS3 (regulating synaptic membrane exocytosis 3)
- RIMS4 (regulating synaptic membrane exocytosis 4)
- SLC38A2 (solute carrier family 38 member 2)
- SLC4A8 (solute carrier family 4 member 8)
- STX1A (syntaxin 1A)
- STXBP5L (syntaxin binding protein 5 like)
- SV2B (synaptic vesicle glycoprotein 2B)
- SV2C (synaptic vesicle glycoprotein 2C)
- SYT1 (synaptotagmin 1)
- SYT13 (synaptotagmin 13)
- SYT4 (synaptotagmin 4)
- SYT8 (synaptotagmin 8)
- VPS18 (VPS18 core subunit of CORVET and HOPS complexes)

GO term: regulation of neurotransmitter secretion
Any process that modulates the frequency, rate or extent of the regulated release of a neurotransmitter from a cell.
Identifier: GO:0046928
Parent terms: is a modulation of chemical synaptic transmission; is a regulation of neurotransmitter transport; is a regulation of secretion by cell
Regulates: regulates neurotransmitter secretion
Child terms with annotated genes: positive regulation of neurotransmitter secretion (3); negative regulation of neurotransmitter secretion (2); regulation of glutamate secretion, neurotransmission (1); regulation of spontaneous neurotransmitter secretion (1); regulation of synaptic vesicle exocytosis (25)
